# endodermis

Organism: Homo sapiens
Source: Harmonizome dataset TISSUES Text-mining Tissue Protein Expression Evidence Scores
Set type: tissue
Association: protein-tissue associations from automated text-mining of biomedical literature
Measurement: association by text-mining

The innermost tissue of the cortex in many roots and stems. (BRENDA Tissue and Enzyme Source Ontology, BTO_0000388)

Genes (40):
- CYP4A22 (cytochrome P450 family 4 subfamily A member 22)
- GUSB (glucuronidase beta)
- DHPS (deoxyhypusine synthase)
- CYP4A11 (cytochrome P450 family 4 subfamily A member 11)
- PIF1 (PIF1 5'-to-3' DNA helicase)
- RBMS2 (RNA binding motif single stranded interacting protein 2)
- NLRX1 (NLR family member X1)
- LARS1 (leucyl-tRNA synthetase 1)
- ATN1 (atrophin 1)
- FA2H (fatty acid 2-hydroxylase)
- IRX2-DT (IRX2 divergent transcript)
- AMT (aminomethyltransferase)
- POU3F4 (POU class 3 homeobox 4)
- GIPC1 (GIPC PDZ domain containing family member 1)
- SLC26A2 (solute carrier family 26 member 2)
- EIF5A (eukaryotic translation initiation factor 5A)
- MGAM (maltase-glucoamylase)
- DNAH8 (dynein axonemal heavy chain 8)
- SLK (STE20 like kinase)
- COASY (Coenzyme A synthase)
- SERPINB8 (serpin family B member 8)
- AGPS (alkylglycerone phosphate synthase)
- LRP6 (LDL receptor related protein 6)
- SCP2 (sterol carrier protein 2)
- CD74 (CD74 molecule)
- CARD17P (caspase recruitment domain family member 17, pseudogene)
- THRB (thyroid hormone receptor beta)
- PLAGL2 (PLAG1 like zinc finger 2)
- OLR1 (oxidized low density lipoprotein receptor 1)
- ATP11A (ATPase phospholipid transporting 11A)
- FBXL20 (F-box and leucine rich repeat protein 20)
- CDKN2A (cyclin dependent kinase inhibitor 2A)
- SLC35A2 (solute carrier family 35 member A2)
- CBS (cystathionine beta-synthase)
- MMD (monocyte to macrophage differentiation associated)
- LGALS4 (galectin 4)
- PRKN (parkin RBR E3 ubiquitin protein ligase)
- VWF (von Willebrand factor)
- LOX (lysyl oxidase)
- ACHE (acetylcholinesterase (Yt blood group))
